Kinase: AURKA (aurora kinase A)
Organism: Homo sapiens
Source: KEA3, prePPI library
Content: binding partners predicted by PrePPI

Interacting proteins (1163):
SOX17, NUSAP1, CDK11A, ING5, GAB2, PIM1, ILF3, RPL23, CDC42BPB, HHEX, RBM28, DYNLT1, GAPVD1, E2F1, ROR1, EPHA1, TTC4, KIF16B, MYH9, SGK1, MAPK15, MET, MIS18BP1, TMPO, BRCA2,
NKX2-5, ANAPC10, SEC61G, FGR, PRKACG, CUL1, SMC3, CDK3, MAP3K9, BORA, FOXM1, MSH2, IGFBP2, PPARGC1A, CHEK2, CDC25B, SRMS, DSCC1, RET, EIF2S1, PIK3CB, WNK3, HAUS3, LRRK1, MELK,
SPEG, CDC23, SMAD7, RPS6KB2, INTS2, PSMC3IP, MASTL, WDR76, KIF14, XRCC2, EXO1, CDK14, ZMYM1, SOCS2, H2BC12, DDX27, WEE1, GSK3A, MAP3K14, TRAF2, DIAPH3, HSPA9, MRE11, SNX18, INF2,
PFAS, RANBP3, MYLK2, TNRC6C, PARP1, TIPIN, FBN2, PPP5C, CLK2, CKAP2, PSKH1, NFKBIA, TRIM21, PRKAG1, PKN1, SOCS3, PRAG1, STK31, TRIB2, MAPK6, USP3, GRK5, PRKCD, WNK1, PCMT1,
HIPK2, PDLIM2, MARK2, HMMR, WNK4, CDKN1A, CDC42BPG, RAE1, DSN1, RAF1, VRK2, CDC14B, RPS6KA1, RAD51, MARK1, CKAP5, CLP1, ESPL1, MAPKAPK2, RPS6, YEATS4, CSNK2A2, SERBP1, CORO2A, WDR20,
MATR3, DCAF13, FES, JAK2, MAP2K2, RPL38, HTR2A, NRK, DCLK2, ASH2L, EGFR, CDC20, KPNA2, PTPN11, DLGAP5, ARFGAP1, MARK4, TRIB3, TNNI3K, ACVR1C, RIC3, ABL1, CDK19, RPL22, MDM4,
PRKAA1, WAPL, MAP3K3, PTTG1, UBE2S, PLEK, CDK20, PAK1, EZH2, SFRP4, STRAP, PAK6, ROCK2, GAPDH, BRSK1, E2F8, RPS6KA2, TLK1, CRK, RPS19, PRKACA, HAUS2, STK4, RAD18, PRKX,
NEK2, RNF4, MAP3K20, ZAP70, DDB1, NTRK2, TSSK2, UBXN2B, SUV39H1, RAD21, PRKAR1B, BRSK2, STRADB, RBM14, CUL3, PRKDC, DCAF7, PHIP, PSMA5, PTK6, PRKG1, MED16, STK33, HNRNPK, NANS,
NUDC, TUBG1, GNA11, CBX3, PRKCA, IK, CCT5, CAMK1D, PRR11, DHX9, CSNK1G3, CSNK1A1, GRB10, H2AZ2, MYCN, RIPK4, CAMK2D, STK17A, RPS6KL1, MAGOH, CEP128, CSNK1A1L, SPAG5, RPL30, ENTR1,
TUBA1B, PABPC1, MTOR, COQ8A, TSSK4, PRKY, NBN, CDK10, PPP1R27, IRAK1, MAP2K3, CCNA2, RIOK1, PLK4, H2BC15, CDC42BPA, FLNA, FANCD2, EPSTI1, GAS2L3, SUV39H2, ULK2, SKP2, PRKCG, NEK4,
STRADA, CDK2, PA2G4, XPA, ATAD3B, CEP192, SEC61B, MARK3, MAP3K11, CKS2, RASA1, DAB2, RAB10, YES1, RPS6KA4, PAK4, NUP43, DNAJC9, TBCK, DAPK1, NCBP2, STAT3, NIN, ZWINT, KIT,
GABPB1, GRK6, MAP3K19, NEK1, HARS2, PTPRN, GTSE1, CCNG1, RSKR, PLA2G6, DBF4, KIF4A, LARP7, TSSK3, DYRK4, MOK, CDK8, PXK, PRKAR1A, STK17B, PHKG2, ILK, GTF3C2, CDC7, MYLK3,
SNRK, USP39, CCNA1, RUVBL2, SASS6, HIPK4, FER, NEK7, INSRR, RPS6KA6, CDCA2, VRK1, TUBB, ELAVL1, MFAP4, DYRK2, CALCOCO1, KNTC1, PDGFB, MRPL16, RBBP5, SNW1, MAP3K6, PAK3, SH3GL1,
IPO5, HSP90AB1, RFWD3, PIK3C3, MYLK4, PAK2, MAPRE3, TAF9, AGAP1, SGK2, MATK, RPS27, BMP7, LYPD3, HNRNPU, DAPK3, RB1, ARAF, GNB2, CDH13, EEF1A1, CDK13, H2BC5, SGK3, CEP72,
HEMGN, DDIAS, RAB6A, SMC2, RPL12, DEPDC1B, PHKG1, CAMK2A, VRK3, ROR2, ELOF1, PLK2, GUCY2C, TESK2, H2BC11, ILF2, SKA2, BAAT, PKMYT1, KIF2C, SUMO2, LIMK1, PML, SBK3, TP73,
SOD2, JAK3, PRKACB, BCL2L11, IARS1, ESS2, ARPC2, SGO1, CSNK2A1, NEDD1, CDK4, SMC4, FTL, REL, PRKAR2B, PRMT5, MMS19, UBE2I, H2BC9, CCNY, ASZ1, SLC25A36, AUNIP, KIZ, MAP3K1,
GADD45A, PSMD14, EPS15, BMPR1A, SRPK1, RAB6C, CABLES2, TBC1D2, CLK4, ZNRD2, DCLK1, NFKB1, STMN1, TPX2, MAPK7, SYNCRIP, PAICS, ANKRD16, DDR1, MAP3K21, DCLK3, YWHAZ, RPS6KC1, DYNC1I2, RPS10,
RAD1, CAMK4, NDE1, MKNK2, MPHOSPH9, NCAPD3, STK40, ERBB4, F2R, GNA15, JTB, XPO1, TEX14, DDR2, RAD23B, PRKCSH, H2BC10, BUB1, ZSWIM8, DUT, OSTF1, CASP6, CTNND1, RPS16, RAP1A,
TTK, GNAL, DYRK3, EPHA6, BRAF, MAP3K15, LRPPRC, CCNB1, H2AZ1, NEDD9, PIM2, MAD2L1, CDKN2A, AURKB, CDK11B, NEK5, MYC, LATS1, CDK15, RCC1, PTK2B, TACC3, WDR12, CDK6, WIF1,
ANK2, KIF22, BRCA1, FRK, TSSK1B, PBK, STK16, SMARCA4, FEN1, FTH1, AATF, LTB4R, MKI67, SKA3, NEK11, MKNK1, MAP3K4, ESR1, CDK7, MAP4K3, SYK, ING2, ERRFI1, HDAC3, CEP55,
ROCK1, EXOSC3, IRAK2, STX12, RPA1, H3-4, MAPK14, RPS6KA3, PDIK1L, MTMR3, NOLC1, CTPS1, NRBP1, DNAJB1, NAP1L1, PTPN1, CDKN3, PTPN23, RFC4, MAPKAPK3, KIF2A, MST1R, ACVR2B, GINS3, SBDS,
PAK5, CLK1, WDR46, TBCE, GAK, SAC3D1, GIN1, SRPK2, BIRC5, ASB10, DICER1, TIMELESS, POLDIP3, CEP43, EPHA3, EIF4A3, CAMK1, KIRREL2, DDX1, TTL, CAMKK2, GRB2, FUS, CSN2, MTPN,
KIF20B, NLE1, CDKL4, KLK5, PPP4C, SGO2, LPAR3, SCGB3A1, MAST4, AXL, STK38L, GNAQ, UXT, MYLIP, BMX, FBXW7, HSP90AA1, ERN1, FYN, S100A14, GATA3, SKA1, MAPRE1, MAP3K8, STKLD1,
ARPC1B, CENPI, CFTR, PNCK, ZW10, STK38, PRC1, BMPR2, H2BC17, RAD54L, DYRK1A, GRK1, CNOT8, CSNK1G2, KATNB1, TFAP2A, CHMP5, MAD1L1, RIOK2, MERTK, STK39, PRKCI, NCOR2, USP4, NCOR1,
GPSM2, MAP2K1, CETN2, CD2AP, PPARG, TAF5, ORC6, NUAK2, ERN2, LATS2, ANKRD37, RPS3A, SPC25, KIF18A, EIF2AK3, NCBP1, CENPE, ZWILCH, BMP4, LYZ, MAST3, DMPK, TRIP13, RBBP4, CDKL1,
H3-3A, IRAK4, RAD54B, RPIA, CDKN2C, OFD1, TAOK1, TUBB3, NDC80, FBXO7, PFKM, WDR62, RIPK2, TAOK3, EIF3B, CNOT9, RBL1, BTRC, CEP20, CNOT2, CSK, OTUD6B, ANKRD30B, ISOC2, RHOT2,
CTR9, PPP1CA, PRRC2C, DAG1, XRCC5, HASPIN, CENPA, MECR, MTMR4, CCND3, TBL3, SRC, SUN2, RPL11, MAP3K13, SBK2, AKT3, PRKCQ, BEX2, CHAF1A, UHMK1, RPL27, MAP2K7, INCENP, HAUS6,
SPC24, PTAFR, WDR35, PASK, RIPK3, GNAZ, PAAF1, KNL1, H2AX, HNRNPA1, PPP2CB, CDC6, ANKRD44, HNRNPD, STK36, PRP4K, CNOT12, PSMB7, NUP37, RPS11, CIP2A, PDCD6, STK35, HAUS1, KIF18B,
TBC1D31, PIM3, NEK9, HAUS8, NIFK, OSBPL6, MAP3K10, TTBK2, H2BC13, SACK1D, GSK3B, TSTD2, LMCD1, CILK1, MRPL24, CDC37, YWHAG, TP53, PIK3CG, CEP63, MAPK8, POLQ, CHEK1, NOTCH1, AMHR2,
SOX30, CENPO, PRKD1, MSH6, CHFR, MAP4K4, CASK, HCRTR2, CDKL5, MAP4K2, BCL3, NIM1K, CENPF, SLK, ERBB2, PEAK1, MLH1, SCYL2, MAPK13, UBB, OTUD6A, UBA1, SMC1A, CDK5, NPR1,
IKBKG, PRKCH, ANKRD52, CDK16, STYK1, BTK, SCYL3, EZR, SRP9, MAPK1, TARBP2, RPS3, CKAP2L, POLA1, CSNK1G1, CTNNB1, MAPK3, PSMB5, PRKG2, SIRT2, CAMK2G, PDGFRA, MAD2L2, CCND2, ACVR1B,
APOA1, AKT1, MAPK9, UQCRFS1, HDAC2, KLF4, KPNB1, BARD1, TCEAL2, HDAC1, MMP14, MAK, DYRK1B, PIK3C2A, DDX5, FGFR4, RAI14, RASSF1, DKC1, NCAPG, EEF2, PLK1, GINS4, PIK3CA, USP2,
ANKRD26, EML4, UBE2L3, CDKL2, TUBB4B, AAK1, MDM2, LCK, TNKS, HCK, PTEN, BLM, FERMT1, CIT, SORL1, PDPK1, MBD3, PPP6R2, HRH1, FKBP4, STK32A, MAST1, RAD50, TGFBR1, RYK,
PAFAH1B1, CCNE1, CYLC2, PRKAA2, RPLP0, PIK3C2G, KIF15, THOC3, CCNB2, UBE2C, TOP2A, MAP4K1, UHRF1, ANKFY1, STK26, CDK9, SYNRG, CASP8, MAP3K2, VCP, SEH1L, CDC25C, HSPA2, HNRNPA2B1, PKN3,
PKN2, PCNT, MAPRE2, FANCA, PPP6R3, NUCLEOLIN, GMNN, CKS1B, ASPM, CSNK1E, TGFB1, NLK, CCNG2, IRS4, ROS1, PPP6C, MAP3K12, OSBPL3, CNTROB, HMGB2, TEC, PTK2, MRPS22, HELLS, MAPK4,
NME1, ANGPTL4, MINK1, CPAP, COG7, TARS1, MRPL28, STK32C, FBXO5, RAN, EPO, FABP5, ULK4, LDLR, TOP1, KSR1, KSR2, HDAC6, POC1A, CLK3, MUSK, TSSK6, NCAPH, TCEAL4, DTL,
AURKAIP1, STK3, KIF20A, UBE2A, RPLP2, LARP1, DYNC1H1, STK25, GH1, HSPD1, TACC1, ITPKC, RIPK1, PSMA6, H2BC21, MAP3K7, SNRNP40, CSNK2A3, RUVBL1, TNIK, EP300, NTRK1, ADCK2, CDC123, OXSR1,
TTBK1, UTP25, MAP3K5, CDC25A, MYLK, RNF14, MYO3B, TYMS, ZNF189, LMNB1, ANLN, APTX, USP47, DDX18, RNASEL, NUMBL, CAMK2B, GRK4, NEK3, PSMA1, BLID, ANAPC11, YWHAB, PRKD3, DAPK2,
CAMKK1, IMPACT, CCND1, EIF2AK4, HAUS5, ANKRD13C, CDKN2D, CHAF1B, THRSP, H3C13, GNAS, PUM2, CAMKV, LIG1, POMK, STAT1, UQCC2, IKBKB, CDK12, SHC1, NCK1, ASCC1, EPRS1, BAIAP2, PTRH2,
PLS3, WEE2, MAPKAPK5, CEP131, ALK, STK11, GNAI2, SCYL1, PRKCB, ERBB3, TSG101, STK32B, CNOT7, SETD2, PRKCZ, TNK2, FBXO30, SIK2, CCNT1, SMAD3, MRPS35, PDPK2P, HUNK, MIS18A, KIFC1,
APP, HOMER1, KIF11, RBBP7, SIK3, ANP32B, EIF2AK1, MAST2, CELA2B, TAOK2, ANK1, H2BC3, STX17, ITK, USP9X, EIF2AK2, PRKCE, NAT2, NUF2, CDK1, NSFL1C, SPDL1, GATA4, HAUS7, TLK2,
PPP1CB, IGFBP3, PPP1CC, YWHAQ, INSR, PWP1, NCAPD2, KIF23, AKT2, GRK2, TRMT6, ABL2, GIPC1, BUB1B, MAPK12, TERF1, BLK, GNB1, NTRK3, CAV1, WDHD1, SOCS1, MAP4K5, ANKRD27, KALRN,
WDR36, CORO1C, IKBKE, TRIM28, CCNE2, CDK17, PRKAR2A, YWHAE, HSPA8, SUMO1, RPS4X, PIK3R3, GTPBP4, GNB4, HEATR5B, PRKD2, RPS5, UBE2N, PLK3, DARS1, NUAK1, PDCD11, SNX9, MTA3, NEK6,
CHUK, YWHAH, EPHA10, DCTN2, GRK7, ERCC6L, RPS6KB1, PCNA, CCNF, CDC27, UBE2B, PSRC1, APC, TUBA1C, AMER1, LYN, ZMYND8, JUN, FGFR2, WNK2, AURKA, TRIB1, IGF2BP3, LEF1, HSPA4,
KATNA1, SLF1, PSMD10, PPP2CA, AURKC, TP53RK, PIK3R4, PPP1R12A, ING4, STAT5B, PMF1, CDKL3, MOS, SKP1, EIF2B2, SIRT7, MAP2K6, CDK18, FGFR3, MND1, NPM1, HAUS4, PSMD4, DKK3, SIK1,
CEP120, ASB3, HSPA5, NEDD4L, GRK3, AHSP, SH2B2, IGF1R, PUS3, PSMD1, EEF1A2, LIMK2, VHL, TUBB1, FGF10, RACGAP1, KIF4B, LMTK1, CALU, STK24, YBX1, HIPK1, PSKH2, ATAD2, HIPK3,
CALR, IQGAP3, RPS14, ATM, MAP2K5, BUB3, IGF2BP1, ZNF510, NRBP2, NEK10, ULK1, SRRT, LIMD1
